Transmembrane p24 trafficking proteins (TMED)
Homo sapiens, HGNC gene groups

References: PMID:26224213.

Identifier: HGNC group 1064
Parent terms: subgroup of GOLD domain containing

Members (10):
- TMED1 (transmembrane p24 trafficking protein 1)
- TMED4 (transmembrane p24 trafficking protein 4)
- TMED11P (transmembrane p24 trafficking protein 11, pseudogene)
- TMED3 (transmembrane p24 trafficking protein 3)
- TMED7 (transmembrane p24 trafficking protein 7)
- TMED9 (transmembrane p24 trafficking protein 9)
- TMED2 (transmembrane p24 trafficking protein 2)
- TMED5 (transmembrane p24 trafficking protein 5)
- TMED10 (transmembrane p24 trafficking protein 10)
- TMED6 (transmembrane p24 trafficking protein 6)
